# TG(22:1(13Z)/22:0/22:4(7Z,10Z,13Z,16Z))

Organism: Homo sapiens
Source: Harmonizome dataset HMDB Metabolites of Enzymes
Set type: metabolite
Association: protein-metabolite associations by manual literature curation
Measurement: association by literature curation

Genes (34):
- APOA1 (apolipoprotein A1)
- APOA4 (apolipoprotein A4)
- APOA5 (apolipoprotein A5)
- APOB (apolipoprotein B)
- APOC3 (apolipoprotein C3)
- APOE (apolipoprotein E)
- CD36 (CD36 molecule (CD36 blood group))
- CEL (carboxyl ester lipase)
- CES1 (carboxylesterase 1)
- CETP (cholesteryl ester transfer protein)
- CPT1A (carnitine palmitoyltransferase 1A)
- CPT1B (carnitine palmitoyltransferase 1B)
- CPT2 (carnitine palmitoyltransferase 2)
- DGAT1 (diacylglycerol O-acyltransferase 1)
- DGAT2 (diacylglycerol O-acyltransferase 2)
- LIPA (lipase A, lysosomal acid type)
- LIPC (lipase C, hepatic type)
- LIPE (lipase E, hormone sensitive type)
- LIPF (lipase F, gastric type)
- LIPG (lipase G, endothelial type)
- LPL (lipoprotein lipase)
- MGLL (monoglyceride lipase)
- MOGAT1 (monoacylglycerol O-acyltransferase 1)
- MOGAT2 (monoacylglycerol O-acyltransferase 2)
- MOGAT3 (monoacylglycerol O-acyltransferase 3)
- MTTP (microsomal triglyceride transfer protein)
- P4HB (prolyl 4-hydroxylase subunit beta)
- PLB1 (phospholipase B1)
- PNLIP (pancreatic lipase)
- PNLIPRP1 (pancreatic lipase related protein 1)
- PNLIPRP2 (pancreatic lipase related protein 2 (gene/pseudogene))
- PNPLA3 (patatin like domain 3, 1-acylglycerol-3-phosphate O-acyltransferase)
- PNPLA4 (patatin like domain 4, phospholipase and triacylglycerol lipase)
- SLC27A1 (solute carrier family 27 member 1)

Link: http://www.hmdb.ca/metabolites/HMDB51501
